DEFB1 (Homo sapiens): relations recorded in curated interaction databases

DEFB1 interacts with ARB2A (IntAct/BioGRID) [PMID 28514442, 33961781]; ASPH (IntAct/BioGRID) [PMID 32296183]; CCR6 (HPRD) [PMID 12149255]; FBXW5 (IntAct/BioGRID) [PMID 28514442, 33961781]; HAP1 (HPRD) [PMID 15383276]; IDE (IntAct/BioGRID) [PMID 28514442]; MAP4K2 (IntAct/BioGRID) [PMID 21900206]; NMT1 (IntAct/BioGRID) [PMID 28514442]; NMT2 (IntAct/BioGRID) [PMID 28514442, 33961781]; PM20D2 (IntAct/BioGRID) [PMID 28514442, 33961781]; PMPCA (IntAct/BioGRID) [PMID 28514442]; PMPCB (IntAct/BioGRID) [PMID 28514442, 33961781]; SH2B2 (HPRD) [PMID 15383276]; VIM (HPRD) [PMID 15383276].